Curated Gene Ontology annotations of one organism
Evidence codes: EXP inferred from experiment; ISS sequence or structural similarity

proteasome core complex, alpha-subunit complex (cellular component, GO:0019773)
- psmA (Proteasome subunit alpha): part of, ISS

carbamoyl-phosphate synthase (ammonia) activity (molecular function, GO:0004087)
- Msm_0361 (Carbamoyl-phosphate synthase): enables, EXP PMID:23107800

Organism: Methanobrevibacter smithii ATCC 35061
